Organism: Homo sapiens
Source: miEAA, miRWalk GO mature

microRNAs (68):
hsa-miR-652-3p hsa-miR-877-5p hsa-miR-429 hsa-miR-215-5p hsa-miR-125b-5p hsa-miR-93-3p hsa-let-7f-5p hsa-miR-200b-3p hsa-miR-92a-3p hsa-miR-183-5p hsa-miR-1-3p hsa-miR-877-3p hsa-miR-200c-3p hsa-miR-1180-3p hsa-miR-99b-5p hsa-miR-106b-5p hsa-miR-335-5p hsa-miR-744-5p hsa-miR-26a-5p hsa-miR-181b-5p hsa-miR-365a-3p hsa-miR-193b-3p hsa-miR-373-3p hsa-miR-375-3p hsa-miR-124-3p
hsa-miR-18a-3p hsa-miR-192-5p hsa-miR-24-3p hsa-miR-122-5p hsa-miR-145-5p hsa-let-7e-5p hsa-miR-221-3p hsa-miR-615-3p hsa-miR-361-5p hsa-miR-196a-5p hsa-miR-320a-3p hsa-miR-455-3p hsa-miR-125a-5p hsa-miR-339-5p hsa-miR-505-3p hsa-miR-20a-5p hsa-miR-100-5p hsa-miR-1301-3p hsa-miR-141-3p hsa-miR-423-5p hsa-miR-181a-5p hsa-miR-101-3p hsa-miR-98-5p hsa-miR-29c-5p hsa-miR-200a-3p
hsa-miR-1260b hsa-miR-103a-3p hsa-miR-149-5p hsa-let-7b-5p hsa-miR-140-3p hsa-miR-330-3p hsa-miR-16-5p hsa-miR-26b-5p hsa-miR-148b-3p hsa-miR-346 hsa-miR-29a-3p hsa-miR-1229-3p hsa-miR-21-5p hsa-miR-935 hsa-miR-125b-2-3p hsa-miR-222-3p hsa-miR-10a-5p hsa-miR-186-5p

microRNA set: GO0016579 protein deubiquitination
